# TG(24:1(15Z)/22:4(7Z,10Z,13Z,16Z)/20:3n6)

Organism: Homo sapiens
Source: Harmonizome dataset HMDB Metabolites of Enzymes
Set type: metabolite
Association: protein-metabolite associations by manual literature curation
Measurement: association by literature curation

Genes (34):
APOA1, APOA4, APOA5, APOB, APOC3, APOE, CD36, CEL, CES1, CETP, CPT1A, CPT1B, CPT2, DGAT1, DGAT2, LIPA, LIPC, LIPE, LIPF, LIPG, LPL, MGLL, MOGAT1, MOGAT2, MOGAT3,
MTTP, P4HB, PLB1, PNLIP, PNLIPRP1, PNLIPRP2, PNPLA3, PNPLA4, SLC27A1

Link: http://www.hmdb.ca/metabolites/HMDB52257
